Disease: arrhythmogenic right ventricular dysplasia 9
Species: Mus musculus
Database: Alliance of Genome Resources disease annotations
Description: An arrhythmogenic right ventricular dysplasia that has material basis in heterozygous mutations in the PKP2 gene on chromosome 12p11.
Identifier: DOID:0110077
Synonyms: arrhythmogenic right ventricular cardiomyopathy 9; arrhythmogenic right ventricular cardiomyopathy, type 9; ARVC9; ARVD9; familial arrhythmogenic right ventricular dysplasia 9
Parent terms: is a arrhythmogenic right ventricular cardiomyopathy; is a autosomal dominant disease
Evidence codes: IEA electronic annotation

Associated genes (1):
- Pkp2 (plakophilin 2): implicated via orthology, IEA based on PKP2 (Hsa)
